# resistance to chemicals: decreased (naproxen)

Organism: Saccharomyces cerevisiae S288C
Source: Saccharomyces Genome Database phenotype annotations

Genes whose perturbation gives this phenotype (6):
- PET54 (Pet54p): null, heterozygous diploid, systematic mutation set PMID:14718172
- RIB5 (riboflavin synthase): null, heterozygous diploid, systematic mutation set PMID:14718172
- TOM71 (protein channel TOM71): null, heterozygous diploid, systematic mutation set PMID:14718172
- YKL177W: null, heterozygous diploid, systematic mutation set PMID:14718172
- YLR402W: null, heterozygous diploid, systematic mutation set PMID:14718172
- YPR148C (uncharacterized protein): null, heterozygous diploid, systematic mutation set PMID:14718172

Parent terms: is a resistance to chemicals: decreased
